Disease: hypomyelinating leukodystrophy 8
Species: Rattus norvegicus
Database: Alliance of Genome Resources disease annotations
Description: A hypomyelinating leukodystrophy characterized by autosomal recessive inheritance of early childhood onset of cerebellar ataxia, mild intellectual disabilities associated with diffuse hypomyelination and variable development of oligodontia and/or hypogonadotropic hypogonadism that has material basis in compound heterozygous mutation in the POLR3B gene on chromosome 12q23.
Identifier: DOID:0060797
Synonyms: 4H leukodystrophy 2; cerebellar hypoplasia with endosteal sclerosis; endosteal sclerosis-cerebellar hypoplasia syndrome; HLD8; hypomyelinating leukodystrophy 8 with or without oligodontia and-or hypogonadotropic hypogonadism
Parent terms: is a autosomal recessive disease; is a cerebellar ataxia; is a hypomyelinating leukodystrophy; is a osteosclerosis; is a Neurodevelopmental Disorders
Evidence codes: IEA electronic annotation

Associated genes (1):
- Polr3b (RNA polymerase III subunit B): implicated via orthology, IEA based on POLR3B (Hsa)
